Compound: Pentabromodiphenyl ether
Species: Homo sapiens
Database: DSigDB
Evidence: PubChem bioassay activity

Targets (5):
- ABL1 (ABL proto-oncogene 1, non-receptor tyrosine kinase)
- AHR (aryl hydrocarbon receptor): AhR Potency (uM) 13.0119 uM
- ESR1 (estrogen receptor 1): Potency 61.566 uM
- NR1I2 (nuclear receptor subfamily 1 group I member 2): Potency 39.8107 uM
- RIN1 (Ras and Rab interactor 1)
